microRNA set: CUGAGCC
Species: Mus musculus
Database: miEAA, miRBase Seed family mature

microRNAs (1):
mmu-miR-7035-3p
